Organism: Mus musculus
Source: ChIP-Atlas target genes
Method: ChIP-seq peaks within 1 kb of the transcription start site, averaged over public experiments; at most 1,000 genes are listed

Genes ranked by mean peak score (1000):
Faap24, BC052040, Arb2a, Trip4, Csnk1g1, Slc39a9, Erh, Wdr89, Pramel12, Eif2s1, Atp6v1d, Xrcc4, Tmem167, Zfp317, Rps19, Lmbr1l, Pin1, Rnf181, Dclre1c, Riok2, Tnrc6b, Klhl18, Kif9, Ccdc61, Isoc2b,
4833420G17Rik, Prr13, Ltn1, Mib2, Acbd5, Stk11ip, Slc38a10, Ap1g2, Hjurp, A730008H23Rik, Zfp513, Zfp87, Vta1, Cirbp, Zfand3, Pigf, Cript, Wwox, Flad1, Rbm42, Miip, Fv1, BC031181, Eif2ak3, Pex2,
Rps26, Sugct, Mplkip, Katnb1, Atp6v1e1, Chmp5, Bag1, Zfp51, Gabpb2, Vps33b, Mon1b, 2310011J03Rik, Ldah, Cep63, Anapc13, Ubl5, Fbxl12, Fyco1, Lsg1, Tedc1, Spsb3, Nubp2, Tgds, Erich1, Zfp668,
Zfp646, Vps41, Urm1, Nlrp1a, Xab2, Pet100, Mark2, Ulk4, Utp23, Stt3a, Lman2, Ppp1r10, Mrps18b, Dctn3, Cdk7, Tcp1, Mrpl18, Dpp3, Ppp4r3b, Zfp180, Zfp84, Nprl2, Cyb561d2, Thg1l, Noazfp,
Tln1, Creb3, Ino80c, Vps4b, Alyref2, Pigm, Nuf2, Scnm1, Lysmd1, Trnt1, Acyp1, Bcl7b, Nostrin, Cybc1, Commd6, Rps14, Hsd17b12, Mospd3, Kxd1, Fbxo46, Sf3b5, Grcc10, Dnaaf10, Pno1, Ift27,
Nip7, Cog8, Zc3h3, Rps3, Gins3, Wbp1l, Use1, Zfp408, Trmt44, Akirin2, Sarnp, Ormdl2, Prkci, Ric8a, Pcx, Bet1l, D8Ertd738e, Gtf2f1, Zfp458, Vcpip1, Selenos, Fam174c, Spink10, Prepl, Fbxo38,
Camkmt, Zfp120, Gpatch2l, Txndc9, Eif5b, Ddx24, Sec24c, Cd2bp2, Cox17, Fnbp4, Stk16, Glb1l, Hspa14, Cdnf, Ccdc15, Yipf1, Fbh1, Ankrd16, L3hypdh, Jkamp, Poc5, Trappc6a, Bloc1s3, Haus6, Rnh1,
Ercc3, Amn1, Echdc1, Rpl27, Thap1, Rbck1, AI987944, Ankhd1, Asb1, Zpr1, Zfp712, Arhgap12, Fis1, Cwc25, Elac2, Slx1b, Bola2, Tyw1, Fdxr, Exoc1, Actr3, Ebna1bp2, Cfap57, Phkg2, Rpl32,
Ap2a1, Nat2, Nsun3, Akap8, Ttc41, Hsp90b1, Zswim3, Acot8, Cep128, Tedc2, Rbl2, Tmem138, Cyb561a3, Traf7, Taf1a, Polr3b, Shoc2, Bbip1, Sp1, Yipf4, Poc1a, Sap30bp, Recql5, Fam32a, Coa4,
Ufc1, Zfp85, Eaf2, Zcchc7, Spr, Fzd7, Armc7, Rplp2, Dynlt2a2, Dynlt2a3, Card9, Lcmt1, Snf8, Pak1ip1, Cyb561d1, Chmp4b, Gm6712, Atg7, Efcab12, Abracl, Zfp748, Thtpa, Tcte3, Usp48, Skap2,
Ccdc181, Hspa4, Mpv17l2, Rspry1, Psme3ip1, Tmem208, Fbxl9, Fanci, Pik3r2, Incenp, Napg, Fam120b, Top3a, Smcr8, Ermardl1, Gcdh, Itgb1bp1, Cpsf3, Ddx52, Mcrs1, Gsk3a, Cstf1, Aurka, Tfip11, Ddx10,
Smug1, Palb2, Dctn5, Bnip3l, Timmdc1, Usp8, Ptrhd1, Cenpo, Ing4, Ciao2b, Nr2c2ap, Slc29a3, Pik3c3, Ccdc9, Suco, Clp1, Ermard, Rtf2, Oard1, Nfya, Prpf19, Cap1, Tprn, Ufm1, Fahd2a,
Cox18, Lypla2, Ermardl2, Dguok, Taf7, Arid4a, Nr1h2, Zc3h10, Ncstn, Copa, Sirt7, Trmt112, Prdx5, Josd2, Nudt5, Cdc123, Shkbp1, Sgo2a, Utp20, Slc25a32, Dcaf13, Pigo, Wdr73, Slx9, Wasf1,
Cdc40, Meis1, Rgs9bp, Ankrd27, Zfp865, Scamp2, Atox1, Gcc1, Zfp182, Tyk2, Hinfp, Os9, Trim35, Ube2s, Pef1, Oasl2, Yju2b, Riok3, Sf3b6, Tfg, Mmut, Kif20a, Cenpq, Brd8, Zfp707,
Mtmr4, Maml1, Micos10, Ccdc88b, Coa6, Man2c1, Tssk6, Ndufa13, Mcm7, Ap4m1, Odad1, Angel2, Imp3, Shc1, Cks1b, Rabepk, Prpf4b, Pex12, Zfp958, Cfap36, Tmem184c, Zc3h4, Ccdc97, Rfc3, Lrrc49,
Pigu, Atp1a3, Rangap1, Cnot10, Sf3b2, M6pr, Isca1, Trmt10b, Tnpo3, Tmem59, Tceanc2, Nmt1, Tbce, Egf, Gm10509, Ehmt2, Zfp58, Zfp780b, Ppp6c, C87436, Tmem186, Pmm2, Slx4ip, Mkks, Smarcd2,
Zmynd8, Edem3, Sec11a, Zfp512, Psmb3, Dhx8, Cbll1, Ubl7, Tada3, Arpc4, Timm21, Fbxo15, Gm51425, Washc1, Scfd2, Cox5b, Hsph1, Copb2, Rwdd2b, Pyroxd1, Nadsyn1, Dhcr7, Tmem209, Ssmem1, Bin3,
Sars2, Mrps12, Usp38, Anapc15, Lrrc51, Ten1, Acox1, Vps52, Rps18, Mad2l1bp, Spg21, Zfp384, Mad2l1, Naa35, Usp5, Cdca3, Tmem229b, Prrg2, Nosip, C9orf72, Snrpd2, Qpctl, Tmem129, Tacc3, Nt5c3,
Ppp4c, Prpf38b, Gorab, Zfp97, Pop7, Zfp622, Arhgap30, Mdc1, Wdr75, Gm38396, Ficd, Clpp, Acsl5, Tbccd1, Dnajb11, Med18, Lrrc61, Acin1, 1700123O20Rik, Fcer1g, Pcnx3, Map3k11, Mat2b, Hps5, Gtf2h1,
Prr14, Ssr3, Gcc2, Chordc1, Taf8, Rpf1, Tssc4, Trmt6, Mcm8, Ube2f, Nrde2, Dph2, Mpv17, A130010J15Rik, Gmppa, Arih1, Chchd5, Otud5, Nabp1, Sdccag8, Cep170, Zfp273, Cdk11b, Sec23ip, Phb1,
Serpini1, Pdcd10, Rab11b, Spata17, Gpatch2, Fancg, Rrp9, Parp3, Gps2, Txndc11, Sft2d3, Gpank1, Csnk2b, Pcgf1, Phf23, Nfatc2ip, Nudcd3, Sf3b3, Cog4, Rbm19, Id2, Alkbh6, Stpg2, Leprot, Cep120,
Styxl1, Mdh2, Zfp457, Nol12, Prmt6, Itsn1, Cryzl1, Sdhaf2, Pld1, Cpsf7, Ric8b, Tmx2, Med19, Taf2, Lamtor3, Dpm2, Dpm3, Rplp1, Mterf1b, Lrrc28, Zfyve19, Dnajc17, Sra1, Daglb, C030006K11Rik,
Rad51d, Lin37, Cep162, Fam219a, Dnai1, Mrpl52, Snd1, Grpel2, Tepsin, Ndufaf8, Psmd10, Atg4a, Ubxn4, Zfp677, Icmt, Rps27rt, Rab13, Eif2ak4, Tmub2, Capn10, Ttf2, Mterf1a, Phb2, Emg1, AI429214,
Nup107, Idh3a, Ints4, Exoc4, Osbp, Plscr1, G3bp1, Zfp930, Fbl, Rapgef6, Uckl1, Trp53, Wrap53, Mrpl27, Eme1, Rpa2, Fam168a, Ppp1r11, Mien1, Zfp369, Serpinb6a, Ripk1, Ppme1, C2cd3, Stxbp2,
Umad1, Rpa3, Alg14, Dnajc16, Eif4a1, Zfp983, Oxnad1, Dph3, Accs, Aaas, Leng8, Bak1, Rpl19, Mzt2, B230307C23Rik, Ifnar1, Chkb, Chfr, Srsf5, Dars2, Hexim2, Prpf8, Virma, Zfp429, Zdhhc24,
Actn3, Vps26b, Ncapd3, Wdr37, Cstf3, Arhgap45, Exoc5, Ap5m1, Edem2, Eif6, Ttc9c, Hnrnpul2, Ndufs8, Birc3, Ube4a, Atp6v1f, Casp8ap2, Rrp36, Zfp943, Zfp942, Lrif1, Vrk1, Ppp1r35, Fadd, Clcn4,
Gm5165, Cbr4, Rpl15, Nkiras1, Ap3d1, Aptx, Trappc11, Rwdd4a, Naip2, Mrm1, Nudt16, Tmem87a, Ganc, Cd1d1, Ppil2, Tmem94, Aip, Aurkaip1, Zfp994, Rnf10, Pms2, Aimp2, Zfp189, Mrpl50, Nup58,
D2hgdh, Dapk3, Commd10, Scamp3, Klhl20, Uvrag, Vps13b, Top3b, Sap30l, Zdhhc6, Vti1a, Ubr2, Thoc5, Axdnd1, Micos13, Slu7, Atp13a1, Ubxn1, Ulbp1, Mcm3, Mrpl10, Lrrc46, Lztfl1, Pdcd7, Cradd,
Ppan, Ptges2, Sp2, Rad51, Tpp2, Fcf1, Arel1, Zfp719, Pgp, Ergic2, Arhgap11a, Cox7c, Cdc14b, Thap7, Commd4, Mak16, Lrp5, Stx5a, Tex54, Pibf1, Dis3, Sec23a, Zfp110, Tinf2, Wdr1,
Iba57, Zzef1, Ttc16, Ptrh1, Cyb5d2, Hgs, Arl16, Lyrm2, Tmem260, Lrrc45, Cenpx, 2410002F23Rik, Zfp953, Maea, Atf6b, Szt2, Med8, Rbbp5, Hps1, Ccl6, H3c7, H2bc9, Tatdn1, Ndufb9, Dtymk,
Ccl9, Tmbim4, Zfand4, Hyls1, Khdrbs1, Zfp869, Taok3, Map1s, Zfp944, Zfp758, Cep15, Hltf, Cyp4f13, Rad21, U2af2, Sdhb, Gm12500, Ampd2, Mpc2, Dcaf6, Frg1, Nudcd1, Eny2, Nlrc4, Bloc1s1,
Cd300c2, Zfp729a, Pnpo, Polq, Zranb2, Rpf2, Tfb2m, Cnst, Naa38, Cyb5d1, Myl4, Cdc27, Pus7l, Irak4, Zbtb45, Gpr108, Rita1, Ddx54, Rnf31, Psme2, Dbnl, Rab8a, Tsr1, Sgsm2, Snu13,
Txnip, Cactin, Tgoln2, Tgoln1, Cdc45, 1810009A15Rik, Mrpl30, Mitd1, Trim65, Ift52, Mrpl22, Rfxank, Mef2bl, Borcs8, Rps7, Atp5mg, Armc9, Rab6a, Gm7072, Copg1, Strn, Rpl41, Eif3d, Armc5, Zfp696,
Mettl3, Atg16l1, Flywch1, Coa3, Cntd1, Syf2, Togaram1, Klhl28, Sft2d1, Phospho2, Cfap210, Cops3, Scamp4, Adat3, Nfkbie, Gtf2b, Sh3bp2, Nsrp1, Gba1, Galk2, Zfp407, Wdfy2, Psmd3, Senp7, AB010352,
Zfp26, Llph, Rps12, Fbrs, Fig4, Ak9, Med30, Gemin2, Sugp1, Mau2, Ltv1, Tmem100, Yme1l1, Mastl, Akr1c13, Zfp169, Nol8, Mbd3, Cenpp, Parp11, Wdr46, Pfdn6, Bcl10, Acox3, G6pc3,
Wasf2, Smim20, Brip1, Atg2a, Nsun6, Ess2, Gmip, Ncln, Nopchap1, Dhrs11, Taf12, Foxo3, Pole4, AW146154, Txn1, Mtrf1, Lekr1, Vps16, Pced1a, Utp6, Snrpc, Surf2, Surf1, Gabpa, Atp5pf,
Zfp69, Wdr55, Ticrr, Rbm34, Dcaf12, Gstm4, Selenok, Prorp, Nasp, Sdhaf3, Tmem127, Hcls1, Ciao1, Zfp709, Haus4, Ptgr2, Cstf2t, Ndufa8, Morn5, Adck1, Rtn4, Zfp991, Tor4a, Snupn, Ccdc174,
Emc2, Rps5, Lims1, Zfp160, Etf1, Wdr3, H2-L, H2-D1, Csrnp1, Colgalt1, Tbkbp1, Nfkbil1, Atp6v1g2, Hspbp1, Oxsm, Tasp1, Kyat1, H3c6, Tlr4, Med11, Ift70b, Sf3b1, Rccd1, Rab5c, Psmb10,
Aplf, Inip, Tm9sf4, Chmp2a, Txnl4b, Med7, Dhx38, Ubac2, Ccdc25, Hemk2, Ap1m1, Rpl21, Polr2f, 1700088E04Rik, Akr1b10, Hdac10, Tmem128, Msantd4, Zfp759, Qars1, Sec31a, Prdm9, Kdm5a, Rfesd, Cnnm4,
Srsf7, Polg, Ints3, Saysd1, Yju2, Sys1, Ghitm, Senp2, Pex16, Gm45871, Rttn, Pcf11, Ndufv3, Crem, Galnt7, Nf2, Otub1, Uba52, Ly96, Trappc1, Cntrob, Scyl3, Rpl22l1, Ccdc17, Pigt

Factor: Elf4 (E74 like ETS transcription factor 4)
